Organism: Schizosaccharomyces pombe
Source: Gene Ontology annotations
Aspect: molecular function
Evidence codes: IEA electronic annotation

Genes annotated directly (1):
- sry1 (serine racemase Sry1): enables, IEA

Further genes annotated to more specific terms (2):
SPOM_SPAC1039.06, tda1

GO term: ammonia-lyase activity
Catalysis of the release of ammonia by the cleavage of a carbon-nitrogen bond or the reverse reaction with ammonia as a substrate.
Identifier: GO:0016841
Parent terms: is a carbon-nitrogen lyase activity
Child terms with annotated genes: L-serine ammonia-lyase activity (1); threonine deaminase activity (1); D-serine ammonia-lyase activity (2)
